# mitotic nuclear envelope disassembly

Organism: Homo sapiens
Source: Harmonizome dataset GO Biological Process Annotations
Set type: biological process
Association: gene-biological process associations from curated gene annotations
Measurement: association by literature curation

The cell cycle process in which the controlled breakdown of the nuclear envelope during mitotic cell division occurs. (Gene Ontology, GO_0007077)

Genes (42):
AAAS BANF1 CCNB1 CCNB2 CDK1 CNEP1R1 CTDNEP1 EMD LMNA LPIN1 NEK6 NEK9 NUP107 NUP133 NUP153 NUP155 NUP160 NUP188 NUP205 NUP210 NUP214 NUP35 NUP37 NUP42 NUP43
NUP50 NUP54 NUP58 NUP62 NUP85 NUP88 NUP93 NUP98 PLK1 POM121 PRKCA PRKCB RAE1 RANBP2 SEH1L TPR VRK1

Link: http://amigo.geneontology.org/amigo/term/GO:0007077
